# mandibulofacial dysostosis with alopecia

Organism: Xenopus laevis
Source: Alliance of Genome Resources disease annotations
Evidence codes: IEA electronic annotation

A syndrome characterized by malar and mandibular hypoplasia, typically associated with abnormalities of the ears and eyelids, and with alopecia.

Associated genes (2):
- ednra.L (endothelin receptor type A L homeolog): implicated via orthology, IEA based on EDNRA (Hsa)
- ednra.S (endothelin receptor type A S homeolog): implicated via orthology, IEA based on EDNRA (Hsa)

Identifier: DOID:0060365
Synonyms: MFDA
Parent terms: is a syndrome; is a Mandibulofacial Dysostosis; is a alopecia
